Organism: Xenopus tropicalis
Source: Alliance of Genome Resources disease annotations
Evidence codes: IEA electronic annotation

Associated genes (1):
- cacna1h (calcium channel, voltage-dependent, T type, alpha 1H subunit): implicated via orthology, IEA based on CACNA1H (Hsa)

Disease: familial hyperaldosteronism IV
A familial hyperaldosteronism that has material basis in heterozygous mutation in the CACNA1H gene on chromosome 16p13.
Identifier: DOID:0061250
Synonyms: ALDOSTERONISM, PRIMARY, AND HYPERTENSION; Familial Hyperaldosteronism, Type IV; FH IV; HALD4
Parent terms: is a autosomal dominant disease; is a familial hyperaldosteronism
